TPD52L1
Homo sapiens, miEAA, NPInter mature

microRNAs (7):
- hsa-miR-3118
- hsa-miR-140-3p
- hsa-miR-200b-5p
- hsa-miR-367-3p
- hsa-miR-429
- hsa-miR-200c-3p
- hsa-miR-542-3p
